GO term: regulation of systemic arterial blood pressure by renin-angiotensin
Species: Homo sapiens
Database: Gene Ontology annotations
Description: The process in which renin-angiotensin modulates the force with which blood passes through the circulatory system.
Identifier: GO:0003081
Synonyms: blood pressure regulation by renin-angiotensin
Parent terms: is a regulation of systemic arterial blood pressure by hormone
Child terms with annotated genes: regulation of systemic arterial blood pressure by circulatory renin-angiotensin (17); regulation of blood volume by renin-angiotensin (6); maintenance of blood vessel diameter homeostasis by renin-angiotensin (5)
Aspect: biological process
Evidence codes: IC inferred by curator; IDA direct assay; IEA electronic annotation; IMP mutant phenotype; NAS non-traceable author statement

Genes annotated directly (5):
- AGTR1 (angiotensin II receptor type 1): involved in, IC PMID:1378723
- ACE2 (angiotensin converting enzyme 2): involved in, IC PMID:10924499; IMP PMID:18258853
- ENPEP (glutamyl aminopeptidase): involved in, IDA PMID:19608358; NAS PMID:8346219
- AGT (angiotensinogen): involved in, IEA
- ACE (angiotensin I converting enzyme): involved in, IC PMID:1668266; IMP (part of response to salt stress) PMID:174834

Further genes annotated to more specific terms (18):
ATP6AP2 REN PREP CPA3 CTSG PRCP CYBA SERPINF2 PCSK5 MRGPRD EDNRB AGTR2 ANPEP MME CTSZ PIEZO2 TACR1 CMA1
